Set: regulation of gene expression, epigenetic (GO:0040029)
Species: Caenorhabditis elegans
Database: WormEnrichr library GO Biological Process 2018
Set type: genes annotated to a Gene Ontology biological process

Genes (11):
lin-28, mes-2, mes-4, met-2, rha-1, sea-2, sop-2, sor-1, spat-3, spr-5, tam-1
